palmitoyltransferase activity
Arabidopsis thaliana, Gene Ontology annotations

Catalysis of the transfer of a palmitoyl (CH3-[CH2]14-CO-) group to an acceptor molecule.

Identifier: GO:0016409
Parent terms: is a acyltransferase activity, transferring groups other than amino-acyl groups
Child terms with annotated genes: C-palmitoyltransferase activity (4); protein-cysteine S-palmitoyltransferase activity (24)
Aspect: molecular function
Evidence codes: IEA electronic annotation

Genes annotated directly: enables, IEA (24):
- AT2G33640 (DHHC-type zinc finger family protein)
- AT2G14255 (Ankyrin repeat family protein with DHHC zinc finger domain-containing protein)
- AT5G41060 (DHHC-type zinc finger family protein)
- AT5G05070 (DHHC-type zinc finger family protein)
- AT5G04270 (DHHC-type zinc finger family protein)
- AT3G56930 (DHHC-type zinc finger family protein)
- AT3G09320 (DHHC-type zinc finger family protein)
- AT3G48760 (DHHC-type zinc finger family protein)
- AT2G40990 (DHHC-type zinc finger family protein)
- AT4G15080 (DHHC-type zinc finger family protein)
- AT4G01730 (DHHC-type zinc finger family protein)
- AT1G69420 (DHHC-type zinc finger family protein)
- AT3G18620 (DHHC-type zinc finger family protein)
- TIP1 (Ankyrin repeat family protein with DHHC zinc finger domain-containing protein)
- AT3G60800 (DHHC-type zinc finger family protein)
- AT3G04970 (DHHC-type zinc finger family protein)
- AT5G50020 (DHHC-type zinc finger family protein)
- AT3G26935 (DHHC-type zinc finger family protein)
- AT4G22750 (DHHC-type zinc finger protein)
- AT3G22180 (DHHC-type zinc finger family protein)
- AT4G00840 (DHHC-type zinc finger family protein)
- AT4G24630 (DHHC-type zinc finger family protein)
- AT3G56920 (DHHC-type zinc finger family protein)
- AT3G51390 (DHHC-type zinc finger family protein)

Further genes annotated to more specific terms (4):
AT3G48790 SPT1 LCB1 LCB2
